Organism: Homo sapiens
Source: Enrichr library lncHUB lncRNA Co-Expression
Set type: genes whose expression correlates most with the named gene across public RNA-seq samples
Resource: https://amp.pharm.mssm.edu/lnchub/

Genes (100):
ACKR1 ADPGK ADRM1 ARFGAP1 ARIH1 ARPC3 ATP5F1E ATP6V1G1 BCAS4 BTBD1 C15orf40 CIAO2A CLVS1 COMMD4 DCAF8L2 DIDO1 DIS3L DNAJA4 DPM1 DYNLRB1 EDC3 ERGIC3 FAM110D FAM186A FAM217B
FGD6 FUNDC1 GID8 HEXA HYKK INTS14 IREB2 IRX5 KAT6B KCNK6 LSM14B MAP1LC3A MESD MICOS10 MOCS3 MORF4L1 MRPS30 MTG2 MTHFS NEBL OGFR OR2J2 OR4K13 OSBPL2 PARD6B
PARP6 PCP2 PEDS1 PEDS1-UBE2V1 PIGU PIWIL2 PPCDC PPDPF PPIB PPP1R3D PRELID3B PSMA4 PSMA7 PSMD12 RAB11A RAB22A RAE1 RAMAC RAMACL RBM39 RBP7 RCN2 ROMO1 SAMD8 SKIC8
SLC2A4RG SNAPC5 SNRNP35 SPANXB1 SS18L1 ST20-MTHFS SUB1 SYCP2 TAT TCFL5 TLNRD1 TMED3 TRPC4AP TSPAN13 UBE2V1 UQCC1 USP3 VPS29 WFDC10B WFDC13 YTHDF1 ZNF217 ZNF44 ZNF503 ZNF799

Gene set: LINC02632
